regulation of viral process (GO:0050792)
Mus musculus, miEAA, GO Annotations indirect mature

microRNAs (3):
- mmu-miR-150-5p
- mmu-miR-9-5p
- mmu-miR-654-3p
